Relations of Homo sapiens PAPOLB in MSigDB transcription factor motif sets, through Pathway Commons

PAPOLB has its expression controlled by YY1.